meglumine
Homo sapiens, DSigDB

Evidence: text mining of abstracts

Genes named with it (2):
- ATP8A2 (ATPase phospholipid transporting 8A2): PMID 22547664, 24817123, 24101734, 24273165, 23426683, 23014887
- IL10 (interleukin 10): PMID 24173820, 22581907, 23891943, 22884926, 23539001, 24169303
